Organism: Homo sapiens
Source: Enrichr library Reactome 2022
Set type: genes taking part in a curated pathway
Resource: https://reactome.org/download-data

Genes (10):
MAPT, PRKAG2, PRKAB2, PRKAG1, CALM1, PRKAB1, PRKAA1, PRKAA2, PRKAG3, CAMKK2

Set: Activation Of AMPK Downstream Of NMDARs R-HSA-9619483
